Organism: Rattus norvegicus
Source: Gene Ontology annotations
Aspect: biological process
Evidence codes: IEA electronic annotation; IMP mutant phenotype; ISO sequence orthology

Genes annotated directly (2):
- Mical1 (microtubule associated monooxygenase, calponin and LIM domain containing 1): involved in, IEA; ISO
- Syt1 (synaptotagmin 1): involved in, IMP (occurs in neuroendocrine cell) PMID:12526776

Further genes annotated to more specific terms (169):
Gpx5, Cacna1b, Htr1b, Itgam, Snapin, Syt4, Sv2b, Lypd10l1, Cspg5, P2rx2, Nlgn1, Unc13d, Calm3, Prepl, Vamp8, Prkcg, Pla2g3, Syt7, Git1, Fbxl20, Adora3, Cask, Cdk5r2, Pou5f1, Il4,
Calm2, Nckap1l, Braf, Lrrk2, P2rx7, Cacna1e, Htr1d, Fcer1g, Cacna1g, Npy1r, Itgb2, Syt5, Rims1, Lyn, Adora2b, Ncs1, P2rx1, Rab3gap1, Syt10, Ferry3, Pdpk1, Ms4a2, Prkcb, Stx4, Abr,
Stxbp5, Kcnb1, Ap1g1, Atp2a2, P2ry4, Slc4a8, Il4r, Rab15, Syt2, Ptafr, Stxbp1, Syt8, Dtnbp1, Rab5al1, Baiap3, Fbxo45, Snap29, Syt6, Git2, Rims4, Sycn, Rab3d, Ceacam1, Septin5, Trim9,
Vps18, Syk, Cadps, ENSRNOG00000070986, Klrc2, Rap1b, Fgr, Syt3, Cacna1h, Scamp5, P2ry1, Rab5a, Wnt7a, Npy, Syt11, Rac2, Hmox1, Unc13b, Pfn2, Notch1, Cd177, Gnai2, P2ry2, Rabgef1, Rab11b,
Il13, Cacna1a, Spi1, Syt17, Fcer1a, Cacnb4, ENSRNOG00000063623, Arf1, Snx4, Syt15, Stxbp2, Prkca, Sptbn2, Hyal3, Doc2a, AABR07013776.1, Gab2, Lgals5, Rab27a, Tprg1l, Pld2, Syt12, Pram1, Gata1, Cd160,
Gpr151, Syn1, Fes, Gata2, Rest, Ppfia2, Syt9, Adra2a, Ppp3ca, Rims3, Kcnh1, Sv2c, Syt13, Rap1a, Sphk2, Rab3a, Il13ra2, Rph3al, Bcr, RT1-CE5, ENSRNOG00000066432, Vamp7, Rims2, Lamp1, Doc2b,
Zp3, Tac1, Calm1, Crhr1, Foxf1, Stxbp3, Dnm1l, Cdk5, Rph3a, F2rl1, Cd84, Cacna1i, Cbarp, Dvl1, Stx1a, Fmr1, Ccr2, Cd300a, Stxbp5l

GO term: regulation of regulated secretory pathway
Any process that modulates the frequency, rate or extent of regulated secretory pathway.
Identifier: GO:1903305
Parent terms: is a regulation of exocytosis
Regulates: regulates regulated exocytosis
Child terms with annotated genes: regulation of calcium ion-dependent exocytosis (54); regulation of leukocyte degranulation (56); negative regulation of regulated secretory pathway (32); positive regulation of regulated secretory pathway (67); regulation of synaptic vesicle exocytosis (74)
